# TG(22:5(7Z,10Z,13Z,16Z,19Z)/22:4(7Z,10Z,13Z,16Z)/22:6(4Z,7Z,10Z,13Z,16Z,19Z))

Organism: Homo sapiens
Source: Harmonizome dataset HMDB Metabolites of Enzymes
Set type: metabolite
Association: protein-metabolite associations by manual literature curation
Measurement: association by literature curation

Genes (34):
APOA1, APOA4, APOA5, APOB, APOC3, APOE, CD36, CEL, CES1, CETP, CPT1A, CPT1B, CPT2, DGAT1, DGAT2, LIPA, LIPC, LIPE, LIPF, LIPG, LPL, MGLL, MOGAT1, MOGAT2, MOGAT3,
MTTP, P4HB, PLB1, PNLIP, PNLIPRP1, PNLIPRP2, PNPLA3, PNPLA4, SLC27A1

Link: http://www.hmdb.ca/metabolites/HMDB55868
